# MBD2 (methyl-CpG binding domain protein 2)

Organism: Homo sapiens
Source: TFLink, small-scale evidence

Targets (10):
- ADGRB1 (adhesion G protein-coupled receptor B1): chromatin immunoprecipitation assay, inferred by curator [GTRD, TRRUST]; PMID 21724586, 29087512, 27924024
- ALOX5 (arachidonate 5-lipoxygenase): inferred by curator [TRRUST]; PMID 29087512, 19781662
- CHD4 (chromodomain helicase DNA binding protein 4): chromatin immunoprecipitation assay, inferred by curator [GTRD, TRRUST]; PMID 23071088, 29087512, 27924024
- DAPK1 (death associated protein kinase 1): chromatin immunoprecipitation assay, inferred by curator [GTRD, TRRUST]; PMID 29087512, 21693597, 27924024
- GSTP1 (glutathione S-transferase pi 1): chromatin immunoprecipitation assay, inferred by curator [GTRD, TRRUST]; PMID 11406558, 29087512, 27924024, 11960994, 19856314, 12543808
- KLK10 (kallikrein related peptidase 10): inferred by curator [TRRUST]; PMID 29087512, 21693597
- MSH2 (mutS homolog 2): chromatin immunoprecipitation assay, inferred by curator [GTRD, TRRUST]; PMID 29087512, 27924024, 15526354
- MYOG (myogenin): inferred by curator [TRRUST]; PMID 29087512, 19949307
- NANOG (Nanog homeobox): inferred by curator [TRRUST]; PMID 29087512, 23255147
- POU5F1 (POU class 5 homeobox 1): inferred by curator [TRRUST]; PMID 29087512, 22867868
